# abnormal gland morphology

Organism: Mus musculus (genes given as human orthologs)
Source: Harmonizome dataset MPO Gene-Phenotype Associations
Set type: phenotype
Association: gene-phenotype associations from phenotyping studies of knockout mice
Measurement: association by various assays depending on phenotype

any structural anomaly of an organ that functions as a secretory or excretory organ (Mammalian Phenotype Ontology, MP_0002163)

Genes (1358):
TYR, TMPRSS11A, MYO6, VPS54, HMGB2, BAG4, RAD23B, CCKAR, HHEX, FOXB1, PSEN1, CDH3, CSF2, CHD2, IL2, GAL3ST1, FOXL2, ERRFI1, AKAP5, PLVAP, TYROBP, PHB1, MSI2, CST6, SPINK1,
SYCE3, KRT76, WHRN, GALP, LEPR, SOX3, RFX6, TGFA, ATAT1, PTCH1, NANOS3, PAX6, RPL27A, CD59, RPSA, IFNGR1, LIPC, FOXL1, AVPR1A, JAK3, RPS6, PAX7, CD38, ZC3HC1, RFX4,
SGO2, PGLYRP3, UBE3A, PARL, XPA, STAT6, LCP2, LHX4, ZP3, SEC23B, CCNB2, PLCB1, PHC1, PTX3, SFRP1, TERT, TRH, GAL, GATA4, NTRK2, ADIPOR2, EDN1, FAM20C, NCOA5, SYCE1,
CXCR4, NRTN, XRCC5, MRTFA, DISP1, THRB, AKAP12, GUCY1B1, RIMS2, FANCA, NRG3, HOXA11, CSF1, HEXB, LTBR, ITGA2, KDM7A, IL13RA1, IKZF1, CRTC1, INVS, GTF2I, COMMD3-BMI1, SH2B1, IL4,
ATF4, ATG5, ADGRG2, GDF7, TCIRG1, AFF1, LIN28A, EIF2S2, RARG, POU3F2, HORMAD1, THEMIS, E2F4, HTR2A, YIPF6, GCM2, SMPD3, PLEKHA5, BTN1A1, AREG, TINF2, CDKN2C, SULT1E1, FARP2, ADRM1,
ASB1, SOX7, LHX9, GGT1, BRAF, OCA2, RNASEL, NR0B2, PEX13, FUZ, PLAG1, ALKBH5, CRHR1, CAMK4, CACNA1A, NDC1, PRKCI, BOK, MYD88, FKBP6, COL10A1, CHGB, THBS1, RASGRP1, GJB6,
IL6, CASP2, SIRT1, TOMM5, LHX3, NBEA, CTLA4, JMJD1C, CALCRL, PKD1, YBX2, ENO4, STK36, STAR, MIR375, TM9SF4, ELOVL3, EBF2, BID, B4GALT1, DACH1, LALBA, CTC1, ZBTB1, PFDN1,
INPP5D, NOTCH2, CHD7, VGF, KDM4C, M1AP, NR5A2, MEIOB, TCF3, OPRM1, NCOR1, EDAR, CCNA1, IL6ST, PICK1, LATS1, PEG3, CYP11B2, BCL6, PER2, GPAT4, MUC19, DDX20, EGR1, ALMS1,
EFEMP1, BCO2, INPP5B, NOS2, AMBP, TGFB2, LTA, SIM1, ANK1, DMRTC2, SOX11, SOCS7, SYCP1, MST1R, WAS, NEO1, LBH, INSL3, CREM, IRS2, GNAI2, UNC13A, ADAM17, CREBBP, COL5A3,
CASR, STC2, ANTXR1, NBN, ROBO1, SLC26A3, RASSF5, ZFP42, EMX2, CA9, ASCL1, ONECUT1, HR, EWSR1, IHH, KLF5, CTSD, RAPGEF3, LEF1, GTF2A1, FEM1B, NME1, NPEPPS, CDKN1C, DCLRE1C,
CYP11B1, KMT2B, APC, BCL11A, PAX4, RBP1, GAMT, ALDH16A1, MEI1, TAF4B, SMAD3, PRSS16, KDM4D, CHTF18, FIGN, ENPP7, POSTN, SOCS5, FFAR4, PRLR, FOXO3, PTCRA, TPST2, PPT2, OSR1,
NKX3-1, EHD1, VAV2, PGM3, POLG, MDM2, CTSV, PIWIL1, XRCC6, NEUROD1, PUM1, FOXA1, DAD1, MSX1, THRA, SLC9A8, RORA, GADD45A, RXRB, PCSK5, TRIP13, SNRPE, CARM1, MAP2, TIPARP,
FREM1, TDRD6, SLC19A2, RANBP9, PGLYRP2, TBX19, LRFN2, CDKN1B, HMGA2, AFF4, TMPRSS6, IKBKG, UBR2, CCS, HSD11B1, SLX4, EDNRA, MIDN, FOXC1, CADM1, ABCA1, CDK2, ATG16L1, KLB, WWOX,
PAX3, SLC23A2, CD2AP, KATNB1, NOS3, OTX2, ETV5, SLC6A3, CD7, CBX3, PTPN22, CIB1, RTN4RL1, VRK1, ABCC4, AFP, B2M, EHD4, AR, TTC7A, ACSBG1, LFNG, MPV17, VIPR1, BRCA2,
LHCGR, PPP1R13L, NDFIP1, AKT2, NCOA6, GCG, TNFRSF11A, CASP3, CUX1, CLDN11, PTPN6, E2F6, CACNA2D2, SLC14A1, CCNE2, DDR2, CLOCK, MCM4, DPY19L2, PROKR2, FANCL, BRD2, POU1F1, AP2B1, NANOS2,
CBX2, TRAF3, GSN, SLC30A4, CXCR2, CYP1A1, ZNF613, CDKN2A, CCR9, PAX1, SYCP3, SOAT1, BCS1L, APOE, GPRC6A, STX2, KISS1, LAMP2, PANK2, SIK3, IFNG, PLAU, TSC22D3, HIPK3, IP6K1,
TDRD5, MFGE8, FSHB, RPGRIP1L, TPP2, CCND3, LMNA, ITK, ADAMTS1, LRP4, AKT1, CREB3L1, KIFAP3, SNORD50A, RPL22, SERP1, H2AX, MCM2, USP1, IGF2R, TEX12, NLK, PROX1, ALKBH1, PIK3CA,
ZP2, MLH1, ATMIN, LEP, GRAP2, XRCC4, TWSG1, PTF1A, CLDN15, VEGFA, SPI1, SPOP, HSP90AA1, SOX17, PCGF2, NKX6-1, HTRA2, ATF3, SP6, PSIP1, SOCS1, TRAF6, ARX, TG, VAV1,
CBFB, ARHGAP1, TP53BP1, ZEB1, ICOS, DYNLT2, EN1, RASSF2, SGPL1, INSL6, LOC101929327, FYB1, RAB27A, CAV1, PARG, LIG4, KLHL10, RIPPLY3, PCSK6, BECN1, EDARADD, FNDC3A, EPCAM, LCN2, MMUT,
PDX1, FGF8, MCM9, SCARA5, SERPINA5, EGFR, JAM3, TSN, NUAK2, BCL2L2, SCG5, YBX3, MYC, TERB1, PRKDC, CRKL, DMRTA1, FOXE1, RSPO1, HOXB13, EAF2, DLG4, HERC2, DHRS7B, HFM1,
TMPO, ESR2, IMMP2L, NCF1, PTPRC, CD5L, RXFP2, CACNA1E, PEPD, DEDD, CCND1, GFI1, CD3E, SP3, WNT4, SEL1L, B3GNT6, TIMP1, TLR2, TAF7L, CCNB1IP1, IL4R, SLC26A4, TNFRSF10A, A2M,
HADH, MECP2, PAFAH1B2, PIK3CD, ERO1B, IL11RA, KIF18A, TCF21, RAG1, PKD2, INSM1, SPDEF, IL15, AVPR1B, TBC1D20, RHBDF1, PNP, HESX1, PYCARD, PCSK1, RHOH, NCOA2, SCMH1, PRDX4, HOXA3,
LAMA2, SLC46A2, SOCS2, HYDIN, EIF2AK3, TEX14, B4GALNT1, DHH, EPB41L2, NR3C1, MSX2, RUNX1, USP2, B9D1, UACA, SPTBN1, NKX2-2, INHBB, DDX4, TREX1, GTSF1, ATM, CHUK, GSTK1, KRT25,
MTOR, RBM4, CYB5R4, MAP3K14, JUN, ABCD1, ZMPSTE24, DCN, HOXA1, FKBP4, LASP1, TBC1D4, PFDN5, ATN1, LAIR1, SUN1, TBX1, MCPH1, ELOVL2, ING2, BRD4, FGF9, NFKBIA, SBF1, STAT3,
RNF8, BMP5, FOXP3, EEF1A2, HOXA5, FEN1, PLXND1, LHX1, APEX1, SLC14A2, MAML1, NTN1, JMJD6, TIMP3, HDAC2, GHR, CUL4A, CENPB, PABPC1L, ASZ1, ALX3, CITED1, BGLAP, SLC25A31, TNK1,
TWIST2, RBM4B, BCL10, ATCAY, COL1A1, CACYBP, MDC1, HSPA2, PCLAF, TP73, SIDT2, CREB3L4, MC2R, KDM3A, KPNA1, STUB1, PORCN, CHST8, TNFSF11, PITPNA, FANCD2, TFF2, HELQ, FHL5, GJA1,
ONECUT2, CPEB1, MYBL1, BOLL, GATM, NFAT5, NCKAP1L, LACTB2, BAX, ILDR2, AQP8, CD3G, TET1, KISS1R, SPEN, LAT, CRH, PSMC3IP, MAP3K4, LGR4, GLI3, CABLES1, CD8B, DNAJC3, WNT7A,
MAN2A2, EGR4, ANXA7, PGLYRP4, HIVEP2, IL25, PTGS1, TBXT, CACNA1D, KRT71, ZP1, BCL11B, TOP3B, CTF1, ADAM19, SPO11, GDF1, ABL1, ERBB3, HES1, HTATIP2, FADS2, RAG2, HLX, HNF1A,
MITF, DMRT1, GABPA, PTPRS, GATA5, BHLHE40, GNAS, GOLGA3, TMF1, SIT1, POLD1, NRG1, NECTIN2, HHIP, ARL4A, TRAT1, PAPOLB, DKKL1, BRCA1, SLC22A6, FANCC, CD28, DNASE2, CD247, NOTCH1,
PPARG, BMP8A, HOXB9, PPP1CC, NR0B1, GIMAP1-GIMAP5, FOXN1, NKX3-2, MED1, ZNF148, KLF13, HRAS, ABCC10, TRAF2, DNMT3B, HLA-DQA1, TSHR, CCDC169-SOHLH2, CBX4, FANCG, NEK1, SPATA22, SAV1, TFCP2L1, ANPEP,
SHH, TNFAIP6, TEX15, DRD2, GBA2, AQP1, TBPL1, TCF7, POMC, STAT4, ISL1, ASL, LTBP4, ADRA1B, RUNX2, GLRA1, CSF1R, PIK3CG, PKHD1, FMR1, FOS, PPM1D, BMP15, NR5A1, IRS1,
BAD, PDCD4, STX1B, TNFRSF25, AQP12A, UBE2B, BCL2, PAG1, GPX1, PTDSS2, VIPR2, ADAMTS6, ING1, AGPAT2, FGF23, PTTG1, PUM2, NRAS, NKX2-3, ID3, OSMR, CTSB, IL2RG, MNX1, NHLH2,
GLIS3, SYCE2, BARX2, INHBA, PEX2, CEBPB, PBX1, MLH3, NCOA3, OTC, TRAF3IP2, PHF13, OTP, PATZ1, STAT5B, IGF2, IL10, TKT, GDNF, RFX5, REC8, RAD51C, EXO1, ACP3, GADD45G,
MAGEL2, TPX2, KITLG, SOX2, SIX5, PITX1, TFF1, ARNT2, ZAP70, INS, SOX9, NPHP1, RIPK1, PIWIL2, PLK4, RRM2B, PRKCH, CCR7, RBP4, PIWIL4, NOS1, AQP7, MORC1, GDF11, FGF10,
CCND2, DDX25, AMHR2, SOX10, EPHA4, TLE5, MSMB, ACD, SLC8A1, GFUS, CDK4, STRBP, LDLR, PKNOX1, BAG3, FPR2, FGFR2, TERC, WFS1, ALDH1A2, STRA8, PROP1, HMX2, SEC61A1, CD109,
SLIT2, EP300, DUOX2, LY6E, PELI1, BCL2L1, UTP14C, GLRB, IL10RB, SKP2, BICC1, GNRH1, PPP3CB, TGM2, OXT, FOLR1, RORC, CARMIL2, CHRD, COMT, RXFP1, CACNB4, VAMP2, GATA3, FSTL3,
PTGER2, ALPL, ITPKB, CDKN1A, AIP, TUB, ESR1, ODAD3, PLG, INSL5, ETS1, XIAP, GPC5, ACSL4, CFTR, FGA, MAB21L1, HOXA10, SMAD1, RSPO2, HAX1, AMPH, DNAJC5, HTR1B, DHCR24,
GPR39, G6PC3, BMP8B, GRB10, PAX8, HOXD13, NUPR1, PGLYRP1, NEURL1, GDF9, LIMK2, GJA4, TDRD9, SIX6, WT1, GHRH, DLG1, WNT1, EPGN, NFATC2, RARA, MGMT, MEN1, HSPA4, MCM8,
OVOL1, TLR3, CKS2, ALDH1A3, HPRT1, ZGLP1, RUVBL2, LIPA, PIK3CB, GCK, SOX8, CPAP, BMPR1B, MOS, ADM, MAD2L2, PGR, LHB, NPC1, NOTCH3, OCLN, SCGB1A1, SAC3D1, FBN1, AGTR2,
AGTPBP1, VSX2, KRAS, MPG, ASIP, MYO7A, NR1H2, CYP27B1, SCRIB, NEUROG3, NPPC, CLEC4D, CYS1, DMD, EPHB2, GNRHR, MARK2, IL17RE, BSX, GSX1, ELK4, KMT2E, RXRA, NRIP1, FES,
KATNAL1, CGA, ABCA5, SERPINI2, LCK, AHR, SLC2A4, HMOX1, ACVR2A, TP63, TESPA1, CYCS, MSH4, TP53INP1, ANXA1, TBATA, LCAT, FOXD1, RHOT2, BMAL1, AKAP9, NKX2-1, FAS, PRDM16, AGAP2,
NR1H3, LRPAP1, CYP11A1, PSAP, ZDHHC21, BMP4, OTX1, MAP7, PRL, SERPINE2, PAX2, HOXA13, LBR, DNAAF4, NCOA1, AMH, TCF12, CBL, RASGRF1, RABL2A, TDRD7, PRKCD, PAFAH1B1, JAG2, SC5D,
HSF2, TIAL1, CTCFL, SNAI2, BHLHA15, TGFB1, ITGB7, SERTAD1, ROR2, TDP2, PPARGC1A, CYP19A1, CDK16, GNPAT, IRF1, IFT88, EDA, RLN1, JAK1, SMAD7, MSH5, POLB, ID2, CYLD, EGLN3,
CBS, SCD, FBLN1, FOXM1, PEX3, HSD17B4, PTHLH, XDH, CRIP3, PRDM1, MANBA, STAT5A, GHRHR, GCGR, ABCC8, IL2RB, LRAT, SPMAP2, ARAF, INSR, SLC19A1, NPR2, HMGA1, SSTR5, NR1H4,
CTNNB1, MAN2B1, SAFB, CRISP1, PAX9, PRF1, ELAVL1, AGPS, PTGS2, NPC1L1, NHEJ1, DAZAP1, BUB1, FXR1, PIP, MIR184, RAD50, MNS1, CCDC80, GNPTAB, SGO1, PCSK2, MXI1, MMP14, GPR149,
FZD1, VAMP8, SLC4A2, INHA, PTH, WDR48, SYTL4, H6PD, SMC1B, ZNF384, TDRD1, NR2F2, SGMS1, SH2D3C, SIAH1, STARD13, RELB, ARHGAP5, SYTL1, HOXC6, DAB1, KCNE3, NR2C2, SOD1, BCL2L11,
SATB2, SFN, LMTK2, CSHL1, PMS2, ATR, SATB1, CITED2, TP53, RUNX3, RET, ZPBP, FSHR, CISH, APEX2, UNG, ARHGDIA, TOM1L2, ELF5, AEBP1, BDKRB2, APAF1, ABCB4, CDK6, MBD5,
CBFA2T2, KDELR1, DMTF1, AIRE, PRDM9, SOX21, FANCM, PTEN, TBPL2, KCNN4, LIPE, TAS1R1, SLC2A2, DNMT3L, MYB, DDR1, SLC40A1, PGAP1, TLE3, NKD1, RAD18, PEX7, TASP1, IL7, CCNE1,
MUC2, EYA1, SOHLH1, ATXN2, JUND, HPSE, ACOX1, ZFX, SP4, MGAT2, ASPM, HMX3, SEPTIN12, TK1, STK4, CLCN2, HIP1, KAT6A, GUCA2A, ECE1, WIPF1, PTPN1, AGR2, VDR, WDR77,
ERCC2, HPGD, TNFRSF8, IGF2BP1, FBXL20, IL22, KL, MKS1, NXF2, CA2, NOG, ERAP1, EIF4G3, NCAPH2, UBB, PRKCQ, TCF7L2, TDRKH, LZTS2, ZNF274, CEBPD, TNIP1, RPH3AL, PLCD1, SYCP2,
CCKBR, E2F1, RAD21L1, GALNT3, NFKB2, FUS, JARID2, PTH2, DMC1, SERPINF1, HORMAD2, DNAJA1, RECQL4, IL7R, VIP, NLRP6, CBX7, PITX2, ELMO1, RNF168, ARL3, PTPN2, DND1, TET2, CNBD2,
MEI4, FST, ARID5B, MAEL, TNFSF10, MAFB, NCDN, TNF, CYP26B1, MAFA, RC3H1, DCK, SLC39A5, MARVELD2, GPBAR1, PLD6, SELENBP1, ETV4, SPINK2, KCNJ6, PITX3, ASXL1, PIN1, PURA, CPE,
CES1, CORO1A, SNORD50B, DSG4, FAH, CDKN2D, LIF, PLEKHA1, FZD9, IL13, FLI1, NUP210L, PIKFYVE, MOV10L1, PTP4A2, DAZ2, CD44, SYK, TBX3, FIGLA, NOBOX, NPY4R, IL3, SLC12A2, CYP7B1,
CLPP, SRY, PCYT1B, RPS6KB1, SPAG16, SLC9A3, RB1, TPO, DLL1, RNF17, RDH10, TACC3, CNOT7, TCOF1, PTPRF, FASLG, SIRT2, SRD5A2, KIT, PDPK1, ZFP36, LRP2, SIX1, FYN, LAMC1,
AGO4, NDST1, VTI1B, HCST, HELLS, FZD4, ZBTB16, PXMP2

Link: http://www.informatics.jax.org/searches/Phat.cgi?id=MP:0002163
